Organism: Caenorhabditis elegans
Source: WormEnrichr library GO Biological Process GeneRIF Predicted zscore
Set type: genes predicted for the term from their co-expression with genes already linked to it

Genes (200):
gar-2, egl-8, nrsn-1, rab-3, Y54G2A.26, nssp-70, flp-9, unc-7, dgk-1, twk-43, dmsr-1, plc-1, drn-1, madd-4, F25E5.16, avr-14, T12A7.2, aat-5, unc-64, DH11.5, K05F1.6, C03H5.6, kcc-2, F54C9.7, arcp-1,
snt-3, ckr-1, nanp-1, unc-18, rga-6, lgc-58, daf-5, gar-1, pghm-1, cho-1, glr-5, unc-58, pll-1, trp-2, unc-103, pde-4, nep-26, srsy-2, npr-16, unc-14, rbf-1, unc-36, kin-1, acy-2, nssp-60,
H01G02.3, F54E4.3, pitp-1, F10E7.9, sbt-1, lgc-46, pde-3, cah-2, lgc-56, snt-1, glc-3, H10E21.5, tyra-3, glb-24, nlp-13, tag-180, nrx-1, clip-1, tpa-1, unc-79, mpz-1, eat-4, cab-1, rpy-1, rimb-1,
ZC581.9, ZK265.7, npr-2, ccb-1, gbb-1, mgl-3, unc-9, tax-6, egl-21, unc-104, F19C6.3, unc-13, unc-77, gbb-2, sad-1, lev-10, kin-2, sul-2, F54G2.1, ncx-4, frpr-9, lec-3, unc-41, rhgf-1, flp-1,
cpna-5, npr-7, daf-37, zig-5, frm-3, pdfr-1, sue-1, unc-2, sipa-1, exp-2, camt-1, gnrr-4, cmk-1, W05H12.1, mfsd-6, dop-5, glb-25, pdf-1, twk-17, clh-2, bug-1, unc-80, dmsr-8, mec-1, amt-3,
gpa-7, jnk-1, dgk-3, cdka-1, cal-4, T07F12.4, abts-3, tbc-16, snt-4, lim-9, lge-1, tbc-8, dgk-5, cah-6, fmil-1, slo-1, tom-1, arrd-17, nep-11, cha-1, nlp-18, F21D12.3, inx-1, dop-1, qui-1,
twk-2, npr-3, prhg-1, unc-25, dyn-1, cest-19, egl-2, syd-1, ckr-2, F28E10.1, VM106R.1, ssr-2, dop-3, lgc-39, unc-1, T28D6.5, nlp-14, F20D6.8, jph-1, ilcr-1, ida-1, shl-1, nep-21, kcnl-1, nca-2,
ptl-1, seb-3, unc-17, aexr-3, jip-1, sol-1, dop-2, trk-1, unc-10, C26D10.6, frm-8, sng-1, pde-1, slo-2, ubc-17, gpcp-1, rgs-6, unc-43, aex-3, marc-5, nlp-8, nhr-1, F32B5.7, flp-18, kvs-3

Set: acetylcholine metabolic process (GO:0008291)
